Organism: Homo sapiens
Source: Biocyc, Enrichment Map gene sets

Genes (3):
ALOX15, ALOX12, ALOX5

Pathway: anandamide lipoxygenation
Identifier: PWY-8056
